# ether hydrolase activity (GO:0016803)

Organism: Caenorhabditis elegans
Source: WormEnrichr library Coexpression Predicted GO Molecular Function 2018
Set type: genes predicted for the term from their co-expression with genes already linked to it

Genes (172):
abt-4, acl-12, acl-7, acox-1.1, acox-1.4, acox-1.6, acox-3, ads-1, aex-4, alh-4, alh-8, apy-1, aqp-7, aqp-8, asm-2, asp-2, asp-3, asp-4, asp-5, asp-6, B0303.11, bar-1, bcat-1, best-14, best-21,
best-5, best-7, C18B2.4, C18B2.5, C26B9.5, C28G1.10, C31H5.6, C46G7.1, C49C3.10, cah-4, cal-5, cat-4, cest-13, cest-26, cgt-2, cpr-6, cpr-9, cpz-2, crn-7, ctl-1, ctl-2, ctsa-1.1, ctsa-1.2, ctsa-2, ctsa-3.1,
cyp-33C7, cyp-33C9, cyp-34A8, cyp-34A9, cyp-35A2, D2030.2, daf-22, dhs-21, dhs-3, elo-5, endu-1, eppl-1, exc-15, F02D8.4, F09G2.1, F25E2.3, F35C8.5, F56F10.1, fard-1, fat-2, fat-4, fat-5, fat-6, flr-1, fshr-1,
fut-1, gba-1, gba-4, gcp-2.1, gcst-1, ges-1, glc-1, glna-2, glt-1, gob-1, got-1.2, gpa-12, gst-36, gta-1, haao-1, hex-2, hizr-1, hmit-1.1, hmit-1.3, hpd-1, inx-15, inx-16, inx-17, ipgm-1, K07E3.4,
K12H4.7, kgb-1, kin-16, klo-1, lgmn-1, lipl-5, maoc-1, mca-2, mct-4, mdh-1, mpk-2, nhr-8, nhx-2, nkb-3, nlp-40, osm-11, pbo-4, pcp-1, pept-2, pept-3, pgp-11, pgp-3, pmt-1, pyk-2, qdpr-1,
R07E3.1, R07E3.4, R09F10.1, rhr-1, saeg-1, sek-4, sgk-1, slc-25A10, slcf-1, sma-10, sma-5, smf-3, spp-1, spp-5, sqst-2, srp-6, sulp-7, swt-1, swt-6, tdo-2, tps-1, trak-1, twk-5, ugt-17, ugt-2,
ugt-22, ugt-26, ugt-41, ugt-44, ugt-46, vha-14, vha-5, vha-6, W02B12.1, Y105C5A.24, Y32F6A.4, Y32F6A.5, Y32F6B.1, Y47G6A.19, Y47G6A.5, Y4C6B.2, Y51B9A.9, Y7A5A.1, zipt-13, zipt-2.1, ZK550.6, zmp-3
